microRNA set: negative regulation of glycogen (starch) synthase activity
Species: Homo sapiens
Database: miEAA, miRPathDB GO Biological process mature

microRNAs (1):
hsa-miR-744-5p
